# Long QT syndrome 10

Organism: Homo sapiens
Source: Enrichr library Rare Diseases GeneRIF ARCHS4 Predictions
Set type: genes associated with a disease
Resource: https://www.ncbi.nlm.nih.gov/gene/about-generif

Genes (200):
ABLIM2, ACO2, ACTN2, ADAM11, ADCY5, ADGRB2, AGAP2, AK5, AKAP6, APBB1, APLP1, ASPNAT, ATP1A2, ATP1A3, ATP2A2, ATP2B2, ATP2B3, ATP9A, B3GAT1, BRSK1, BSN, CA11, CABP1, CADM3, CALM1,
CAMK2A, CAMK2B, CAMK2N1, CAMKK2, CAP2, CCK, CDK5R2, CEND1, CHD5, CHN1, CHRM1, CKMT2, CLCN4, CLIP3, CLSTN3, CMYA5, COBL, CORO6, CPLX1, CPLX2, CPNE6, CSRP3, CTNNA3, DDN, DIRAS1,
DIRAS2, DLG4, DLGAP1, DNAJB2, DNAJC6, DNM1, DOCK3, EPB41L1, FAIM2, FAM131B, FAM163B, FBXL16, FBXO40, FXYD1, GABBR1, GABRA1, GABRA4, GABRD, GALNT17, GAS7, GDI1, GNAO1, GOT1, GRIN1, GRIN2A,
HAPLN4, HCN2, HHATL, HPCA, HPCAL4, HRC, HSPB7, IDS, JPH3, KCNA2, KCNC1, KCNH3, KCNJ4, KCNJ9, KCNT1, KIAA0513, KIF1A, KIF5A, KNDC1, LDB3, LGI3, LMOD2, LYNX1, MAOB, MAP1A,
MAPK8IP1, MAPK8IP2, MAPRE3, MAPT, MCF2L, MTURN, MYH7, MYL3, MYOM1, MYOM2, MYOZ2, NAPB, NCDN, NCS1, NDRG2, NDRG4, NEBL, NGEF, NPTXR, NRGN, NRXN2, OLFM1, PACSIN1, PCDHGC5, PDE4DIP,
PDZD4, PHF24, PHYHIP, PNMA8B, PPFIA4, PPP1R12B, PPP2R2C, PRKAR1B, PRRT2, PSD, PTGDS, RAB3A, RAB6B, RAP1GAP, RAPGEF4, RASGRF1, RBFOX1, RCAN2, RIMS3, RP5-1187M17.10, RPH3A, RUNDC3A, SCAMP5, SCN1B, SCN2B,
SEPTIN4, SEPTIN5, SHISA4, SLC12A5, SLC17A7, SLC1A2, SLC22A17, SLC25A23, SLC25A4, SLC6A17, SLC6A7, SLC8A2, SMYD1, SNAP25, SNAP91, SNCB, SNPH, SNTA1, SORBS1, SPHKAP, SPTBN4, SRCIN1, SRL, STX1B, STXBP1,
STYXL2, SULT4A1, SV2B, SYN1, SYN2, SYNGR1, SYNPO, SYNPO2L, SYP, SYT1, TEF, THRA, TMEM151B, TMEM59L, TMOD2, TNNC1, TOLLIP, TOM1L2, TPPP, TUBB4A, UNC13A, UNC45B, UNC5A, VAMP2, VSNL1
